Organism: Schizosaccharomyces pombe
Source: Gene Ontology annotations
Aspect: molecular function
Evidence codes: IBA biological aspect of ancestor; IDA direct assay; IEA electronic annotation

Genes annotated directly (2):
- sib1 (ferrichrome synthetase Sib1): enables, IEA; IBA
- lys1 (aminoadipate-semialdehyde dehydrogenase): enables, IEA

Complexes and other annotated entities (1):
- Fatty-acyl-CoA synthase: enables, IDA PMID:19679086

GO term: phosphopantetheine binding
Binding to phosphopantetheine, the vitamin pantetheine 4'-(dihydrogen phosphate).
Identifier: GO:0031177
Parent terms: is a vitamin binding; is a anion binding; is a modified amino acid binding; is a sulfur compound binding
